Organism: Homo sapiens
Source: KEA3, STRING.bind library
Content: physical partners from STRING

Interacting proteins (98):
A1BG-AS1 ABL1 AP2A1 AP2A2 AP2B1 AP2M1 AP2S1 APBA2 APP ARAF ARHGAP32 ARHGAP33 ARHGEF1 BDNF BIRC6 BRAF CASK CAV1 CCM2 CCN2 CD44 CDK5 CFLAR CLTA CLTC
CRK CRKL DLG5 DNAJA3 FAIM FRS2 FRS3 FYN GIPC1 GRAP GRAP2 GRAPL GRB2 GRID2IP HSP90AA1 IGDCC3 IRS1 IRS2 ISLR2 KIDINS220 LINGO1 LNX1 MAGI3 MATK NEDD4L
NGF NGFR NTF3 NTF4 NTRK2 PATJ PDZD2 PIK3CA PIK3CB PIK3R1 PIK3R2 PLCG1 PLCG2 PRKCI PRKCZ PTPRA PTPRD PTPRE PTPRF PTPRS RAB7A RAB7B RAF1 RANBP9 RAP1A
RGS19 RIT1 RIT2 RTN4 RUSC1 SDK2 SGK3 SH3GL2 SHC1 SHC2 SHC3 SQSTM1 TFG TPM3 TPR WNT2 WNT2B WNT3 WNT3A WNT4 WNT5A WNT5B XRCC5

Kinase: NTRK1 (neurotrophic receptor tyrosine kinase 1)
